GO term: positive regulation of synaptic vesicle endocytosis
Species: Mus musculus
Database: Gene Ontology annotations
Description: Any process that activates or increases the frequency, rate or extent of synaptic vesicle endocytosis.
Identifier: GO:1900244
Synonyms: up regulation of synaptic vesicle endocytosis; up-regulation of synaptic vesicle endocytosis; upregulation of synaptic vesicle endocytosis
Parent terms: is a positive regulation of endocytosis; is a regulation of synaptic vesicle endocytosis; is a positive regulation of synaptic vesicle recycling
Regulates: positively regulates synaptic vesicle endocytosis
Aspect: biological process
Evidence codes: IEA electronic annotation; IMP mutant phenotype; ISO sequence orthology; ISS sequence or structural similarity

Genes annotated directly (5):
- Dnm1l (dynamin 1-like): involved in, ISO; IEA
- Lrrk2 (leucine-rich repeat kinase 2): involved in, ISO; IEA
- Nlgn1 (neuroligin 1): involved in, IMP PMID:19628693; ISO
- Tor1a (torsin family 1, member A (torsin A)): involved in, ISS; IEA; ISO
- Abca13 (ATP-binding cassette, sub-family A member 13): involved in, IMP PMID:33478937

Genes annotated directly: involved in, ISO (8):
- Ppp3cc (protein phosphatase 3, catalytic subunit, gamma isoform)
- Snap91 (synaptosomal-associated protein 91)
- Bcl2l1 (BCL2-like 1)
- Mff (mitochondrial fission factor)
- Dnm1 (dynamin 1)
- Picalm (phosphatidylinositol binding clathrin assembly protein)
- Ap2m1 (adaptor-related protein complex 2, mu 1 subunit)
- Sh3gl1 (SH3-domain GRB2-like 1)
